Drugs and their targets in the Therapeutic Target Database (DSigDB)
Organism: Homo sapiens
Each line gives the genes, then the name.

inhibitor of PLA2G4A -> AGN-PC-04YVG7
inhibitor of PLA2G4A -> PACOCF3
inhibitor of PLA2G4A -> AC1O4QIW
inhibitor of PLA2G4A -> CHEMBL462543
inhibitor of PLA2G4A -> CHEMBL205326
inhibitor of PLA2G4A -> CHEMBL487220
inhibitor of PLA2G4A -> AGN-PC-078W5R
inhibitor of PLA2G4A -> CHEMBL462361
inhibitor of PLA2G4A -> CHEMBL91416
inhibitor of PLA2G4A -> 1,1,1-Trifluoro-5-(4-octylphenoxy)pentan-2-one
inhibitor of PLA2G4A -> AGN-PC-04YVMT
inhibitor of PLA2G4A -> AGN-PC-04YVMU
inhibitor of PLA2G4A -> 1,1,1,3-Tetrafluoro-6-phenylhexan-2-one
inhibitor of PLA2G4A -> Efipladib
inhibitor of PLA2G4A -> AGN-PC-078WEM
inhibitor of PLA2G4A -> 1,1,1,2,2,3,3-heptafluoro-8-phenyloctan-4-ol
inhibitor of PLA2G4A -> AGN-PC-04YV9N
inhibitor of PLA2G4A -> AGN-PC-078WEI
inhibitor of PLA2G4A -> 1,1,1,2,2,4-hexafluoro-7-phenylheptan-3-one
inhibitor of PLA2G4A -> AX-048
inhibitor of PLA2G4A -> CHEMBL462362
inhibitor of PLA2G4A -> AGN-PC-078WEN
inhibitor of PLA2G4A -> 1,1,1,2,2,3,3,5-octafluoro-8-phenyloctan-4-one
inhibitor of PLA2G4A -> AX-006
inhibitor of PLA2G4A -> CHEMBL95190
inhibitor of PLA2G4A -> AGN-PC-04YVG6
inhibitor of PLA2G4A -> AGN-PC-04YV9O
inhibitor of PLA2G4A -> Ethyl 2-(2-oxohexadecanamido)acetate
inhibitor of PLA2G4A -> CHEMBL488922
inhibitor of PLA2G4A -> CHEMBL598974
inhibitor of PLA2G4A -> CHEMBL404529
inhibitor of PLA2G4A -> CHEMBL383336
inhibitor of PLA2G4A -> CHEMBL205219
inhibitor of PLA2G4A -> Methyl 2-(2-oxohexadecanamido)acetate
inhibitor of PLA2G4A -> CHEMBL204948
inhibitor of PLA2G4A -> CHEMBL529887
inhibitor of PLA2G4A -> (Z)-1,1,1,2,2,3,3-heptafluorohenicos-12-en-4-one
inhibitor of PLA2G4A -> Ecopladib
inhibitor of PLA2G4A -> AGN-PC-04YVT7
inhibitor of PLA2G4A -> CHEMBL413727
